FM19G11
Homo sapiens, Probes & Drugs

Targets (11):
- AMPC: biochemical pActivity 5.5
- CASP3 (caspase 3): biochemical pActivity 4.65
- FTL (ferritin light chain): biochemical pActivity 5.75
- HIF1A (hypoxia inducible factor 1 subunit alpha): cellular pActivity 5.58
- HTT (huntingtin): biochemical pActivity 5.25
- MAPT (microtubule associated protein tau): biochemical pActivity 5.15
- NPC1 (NPC intracellular cholesterol transporter 1): biochemical pActivity 6.4
- RAB9A (RAB9A, member RAS oncogene family): biochemical pActivity 5.85
- SENP6 (SUMO specific peptidase 6): biochemical pActivity 5.31
- SENP7 (SUMO specific peptidase 7): biochemical pActivity 5.22
- SMN1 (survival of motor neuron 1, telomeric): biochemical pActivity 4.9
